Gene set: adenine
Species: Homo sapiens
Database: Harmonizome dataset GeneRIF Biological Term Annotations
Set type: biological term
Association: gene-biological term associations from literature-supported statements describing functions of genes
Measurement: association by literature curation

Genes (86):
F7, MECP2, RAD51, HPSE, PARP1, SIRT1, NQO1, KEL, LOXL1, SLC25A23, SLC25A17, ESR2, F8, XPA, SLC29A3, GCDH, XPC, STAT6, SIRT3, APOA1, SLC25A24, USB1, AGK, NT5E, SLC25A25,
CKMT2, STAT1, CYP27B1, IFNG, CISD1, NQO2, RNLS, SLC25A5P8, HSP90AA1, CYP2S1, MMP1, ATP5PF, ACVR2B, CCN2, TPCN1, APRT, MUTYH, YY1, P2RY2, SLC25A6, SOD1, NFE2L2, MTHFR, CFP, ABCC4,
BCL2, FTL, ATP7A, IL4, LDLRAP1, STK24, NR4A1, CDH2, CYP2E1, CYP21A2, POLB, P2RX1, P2RY6, CHRM2, PGF, CD38, SV2B, HIF1A, SLC25A4, GJB1, AMPD1, SLC25A5, MPG, ABCC1, SV2A,
MLH1, ACADS, AMPD3, ACADM, NOX5, FLNA, HSPA4, ALOX5AP, GJA1, PMS2, BCL2L13
